Organism: Homo sapiens
Source: Enrichr library Enrichr Submissions TF-Gene Coocurrence
Set type: genes that most often occur with a transcription factor in gene lists submitted by users
Resource: http://amp.pharm.mssm.edu/Enrichr

Genes (299):
SLC25A3, RNPS1, U2AF2, SNRPA1, HNRNPDL, EIF3G, SRRM1, TOP1, LDHA, TFRC, CSTB, ANXA1, HNRNPF, KPNB1, RPL9, SRSF6, HSPA9, BCLAF1, PFN1, HSP90B1, MATR3, RPL7A, HSPA5, DHX8, RPS6,
NXF1, RPS18, RPL30, UBE2D3, RPL35, PKN1, RPS2, NUCLEOLIN, HNRNPAB, RSL24D1, ANXA2, EEF1A1, RPL3, FEM1C, RPL37A, CLTC, HNRNPK, RPS15A, HNRNPA1, RPL12, HSPB1, KHSRP, VIM, SRSF3, RPS15,
C1QBP, RPLP2, RPS27, RPL18, PRRC2C, HNRNPA2B1, PRDX1, CCT2, TUBB, GPI, POLR2A, SLC25A5, SRRT, ETF1, YTHDC1, SF3B1, KHDRBS1, STAT1, MRPL41, SRCAP, HSP90AA1, HNRNPR, SON, ACTB, TOP2A,
STAT3, CSE1L, POLR2D, RPL31, DUSP1, ALDOA, FUS, GAPDH, ARHGEF2, RPL24, MYC, DNMT1, TUBA1B, SRRM2, NCOA3, NOP53, SRSF9, EIF4H, TXNIP, RPS24, SF1, HNRNPH1, RPL15, RPS25, RPL11,
EIF3E, RPS10, ODC1, PRNP, YWHAZ, RPL5, DDOST, NSUN2, XRCC5, RPS4X, THRAP3, KLF6, MYH9, YTHDF2, NPM1, FOS, RPL27, YWHAB, ILF3, RPS23, EIF3D, TARDBP, SAT1, RPL17, SNRPD2,
PABPC1, TRA2B, SLC38A2, MRPS12, H1-2, DHX9, GNAS, SRSF5, HNRNPL, HNRNPM, ITM2C, ACTR2, PITRM1, RPL6, RPS16, FUBP1, HOOK2, PTBP3, GDI2, RPL35A, EIF4G2, PRPF19, MCM7, EGR1, ACTN1,
HNRNPU, SNRPB, NONO, HMGB2, MRPS7, EIF4A3, HNRNPA0, SFPQ, TRAF3, CIRBP, EIF4A1, GNL2, NOP56, PCBP2, PXDN, RPL23, RAN, EIF4B, DDX3X, CEBPB, YBX1, DNAJA1, RACK1, RPS14, BHLHE40,
SQSTM1, EZR, RPL19, RSL1D1, RPS3, SF3A3, SRSF7, EEF2, HSPH1, RPS9, LRIG1, RBM39, NARS1, EWSR1, RPS17, JUN, EIF3L, GTPBP4, SRSF2, ZFP36L1, HNRNPC, DNPEP, EIF3H, PCBP1, MCM6,
DDX17, RPS20, MCL1, EPRS1, YBX3, HOOK1, DDX39A, AURKB, RPN1, DARS1, TCERG1, POLR1G, DEK, DDX21, SNRPF, DDX5, RPS11, HSP90AB1, RPS5, RPL10A, NOP58, HSPA8, POLR1B, SAFB, PCNA,
CTDSP2, TFAM, PRPF8, PUM1, EIF3A, RPL14, STIP1, SNRNP70, DDX6, PTBP1, RPL8, RPL13A, CNBP, MAT2A, SRSF1, DHX15, MCM3, EFNA2, SYNCRIP, BTG1, SERBP1, ILF2, ACTG1, DDX18, ENO1,
CSNK1A1, EIF3B, U2AF1, PDPK1, DKC1, SSB, NAP1L1, XPO1, RPL4, BRD2, RRM1, RPL38, SF3A1, RPSA, DDR2, CCT8, RPLP0, RPS8, PKM, SF3B4, ADAR, RBMX, CFL1, PNN, MAPRE1,
RBM25, EIF4A2, SF3B2, RPL27A, HSPD1, DDIT4, XRN2, ZFR, RPS19, EIF1, ATP5F1A, TRIM28, HNRNPD, SF3B3, FBL, RPL22, IMPDH2, PUF60, DPYSL2, TRIB1, PARP1, RPS13, FXR1, BUB3

Gene set: RBM22
